Organism: Danio rerio
Source: Alliance of Genome Resources disease annotations
Evidence codes: TAS traceable author statement

Associated genes (1):
- mfap4.2 (microfibril associated protein 4, tandem duplicate 2): implicated, TAS (imb5) PMID:32678226

Disease: Smith-Magenis syndrome
A chromosomal deletion syndrome that is characterized by mild-to-moderate infantile hypotonia, minor skeletal anomalies, prepubertal short stature, brachydactyly, ophthalmologic and otolaryngologic abnormalities, peripheral neuropathy, developmental delay, cognitive impairment, and behavioral abnormalities that has material basis in a 3.7-Mb interstitial deletion in chromosome 17p11.2 or sometimes by mutations in the RAI1 gene in the same region.
Identifier: DOID:0060768
Synonyms: 17p11.2 microdeletion syndrome; 17p11.2 Monosomy; Chromosome 17p11.2 Deletion Syndrome; SMCR; Smith-Magenis syndrome chromosome region; SMS
Parent terms: is a chromosomal deletion syndrome; is a Chronobiology Disorders; is a Multiple Abnormalities
